# presynaptic endocytic zone

Organism: Mus musculus
Source: Gene Ontology annotations
Aspect: cellular component
Evidence codes: IDA direct assay

A specialized region of the plasma membrane and underlying cytoplasm which surround the the active zone, into which synaptic vesicle membranes are recycled following exocytosis. It is especially enriched in endocytic proteins following intense activity.

Genes annotated directly (4):
- Itsn1 (intersectin 1 (SH3 domain protein 1A)): is active in, IDA (part of calyx of Held) PMID:23633571
- Myo6 (myosin VI): is active in, IDA (part of cochlear hair cell ribbon synapse) PMID:19744958; IDA (part of cochlea) PMID:19744958
- Amph (amphiphysin): is active in, IDA (part of photoreceptor ribbon synapse) PMID:23785143
- Pacsin1 (protein kinase C and casein kinase substrate in neurons 1): is active in, IDA (part of photoreceptor ribbon synapse) PMID:23785143

Further genes annotated to more specific terms (13):
Picalm, Ap2s1, Ap2b1, Ap2m1, Clta, Pip5k1c, Dnm1, Dnajc6, Cltc, Snap91, Dnm1l, Cltb, Ctbp1

Identifier: GO:0098833
Parent terms: is a cellular anatomical structure; part of presynapse
Child terms with annotated genes: presynaptic endocytic zone membrane (13)
